Set: FOXL2 Mutation in Ovarian Dysgenesis
Species: Homo sapiens
Database: Enrichr library Elsevier Pathway Collection
Set type: genes taking part in a curated pathway
Resource: http://www.transgene.ru/disease-pathways/

Genes (18):
- CASP8 (caspase 8)
- ATF3 (activating transcription factor 3)
- IER3 (immediate early response 3)
- CYP11A1 (cytochrome P450 family 11 subfamily A member 1)
- TNFAIP3 (TNF alpha induced protein 3)
- SOX9 (SRY-box transcription factor 9)
- FST (follistatin)
- FOXL2 (forkhead box L2)
- PPARGC1A (PPARG coactivator 1 alpha)
- AMH (anti-Mullerian hormone)
- SOD2 (superoxide dismutase 2)
- BCL2A1 (BCL2 related protein A1)
- CYP19A1 (cytochrome P450 family 19 subfamily A member 1)
- SIRT1 (sirtuin 1)
- NR5A2 (nuclear receptor subfamily 5 group A member 2)
- CCND2 (cyclin D2)
- STAR (steroidogenic acute regulatory protein)
- PTGS2 (prostaglandin-endoperoxide synthase 2)
